Organism: Macaca mulatta
Source: Gene Ontology annotations
Aspect: biological process
Evidence codes: IEA electronic annotation

Genes annotated directly (1):
- WNT5A (Wnt family member 5A): involved in, IEA

GO term: chemoattraction of serotonergic neuron axon
The process in which a serotonergic neuron growth cone is directed to a specific target site in response to an attractive chemical signal.
Identifier: GO:0036517
Synonyms: chemoattraction of 5-HT axon; chemoattraction of serotonergic axon
Parent terms: is a chemoattraction of axon; part of serotonergic neuron axon guidance
